Organism: Drosophila melanogaster
Source: Alliance of Genome Resources curated wild-type expression

Genes expressed here (290):
- 14-3-3epsilon: (embryonic stage, immunohistochemistry) PMID:22666326
- aay: (embryonic stage 6, RNA in situ) PMID:11102367; (embryonic stage 5, RNA in situ) PMID:11102367; 2 more
- Acf: (embryonic stage, immunohistochemistry) PMID:20843858
- Adh: (embryonic stage 6, RNA in situ); (embryonic stage 4, RNA in situ); 1 more
- Adhr (Adh-related): (embryonic stage 4, RNA in situ); (embryonic stage 6, RNA in situ); 1 more
- AGBE (1,4-Alpha-Glucan Branching Enzyme): (embryonic stage 8, RNA in situ); (embryonic stage 7, RNA in situ)
- alpha-Est1: (embryonic stage 8, RNA in situ); (embryonic stage 7, RNA in situ)
- Aos1: (embryonic stage 15, RNA in situ) PMID:18755298; (embryonic stage 16, RNA in situ) PMID:18755298; 2 more
- AP-2alpha: (embryonic stage 4, RNA in situ); (embryonic stage 6, RNA in situ); 3 more
- aralar1: (embryonic stage 6, RNA in situ); (embryonic stage 4, RNA in situ); 3 more
- asrij: (embryonic stage 7, RNA in situ) PMID:12690451; (embryonic stage 5, RNA in situ) PMID:12690451; 2 more
- Atf6: (embryonic stage 4, RNA in situ); (embryonic stage 8, RNA in situ); 3 more
- aurA: (embryonic stage 5, RNA in situ) PMID:17923096
- awd: (embryonic stage 7, RNA in situ); (embryonic stage 8, RNA in situ)
- bel (belle): (embryonic stage 4, RNA in situ); (embryonic stage 7, RNA in situ); 3 more
- BicD: (embryonic stage 7, RNA in situ); (embryonic stage 6, RNA in situ); 3 more
- BigH1: (embryonic stage 7, RNA in situ); (embryonic stage 8, RNA in situ)
- Boot: (embryonic stage 5, RNA in situ); (embryonic stage 6, RNA in situ); 1 more
- boss: (embryonic stage 13, immunohistochemistry) PMID:17609117; (dorsal closure stage, immunohistochemistry) PMID:17609117; 5 more
- bru1: (embryonic stage 8, RNA in situ); (embryonic stage 7, RNA in situ); 4 more
- bsf: (blastoderm stage, immunohistochemistry) PMID:17456005
- btl: (embryonic stage 5, immunohistochemistry) PMID:10705444
- Bub1: (embryonic stage 5, RNA in situ) PMID:17923096
- c(3)G: (embryonic stage 7, RNA in situ); (embryonic stage 8, RNA in situ); 3 more
- cad: (embryonic cycle 14, immunohistochemistry) PMID:2878369; (gastrula stage, immunohistochemistry) PMID:2433048; 1 more
- Calr: (embryonic stage 6, RNA in situ); (embryonic stage 4, RNA in situ); 1 more
- CBP: (embryonic stage 4, RNA in situ); (embryonic stage 5, RNA in situ); 1 more
- cbt (cabut): (embryonic stage 5, RNA in situ) PMID:18956321; (embryonic stage 4, RNA in situ) PMID:18956321
- CCT3: (embryonic stage 7, RNA in situ); (embryonic stage 5, RNA in situ); 3 more
- CCT5: (embryonic stage 7, RNA in situ); (embryonic stage 8, RNA in situ)
- CCT6: (embryonic stage 6, RNA in situ); (embryonic stage 5, RNA in situ); 3 more
- Cen: (embryonic stage 7, RNA in situ); (embryonic stage 8, RNA in situ)
- CG10445: (embryonic stage 5, RNA in situ) PMID:18956321; (embryonic stage 4, RNA in situ) PMID:18956321
- CG10462 (uncharacterized protein): (embryonic stage 14, RNA in situ) PMID:18956321; (embryonic stage 4, RNA in situ) PMID:18956321; 6 more
- CG10979: (embryonic stage 7, RNA in situ); (embryonic stage 8, RNA in situ); 3 more
- CG11267: (embryonic stage 7, RNA in situ); (embryonic stage 4, RNA in situ); 3 more
- CG11456: (embryonic stage 7, RNA in situ); (embryonic stage 8, RNA in situ); 3 more
- CG11555: (embryonic stage 7, RNA in situ); (embryonic stage 8, RNA in situ)
- CG12084: (embryonic stage 7, RNA in situ); (embryonic stage 6, RNA in situ); 3 more
- CG12576: (embryonic stage 7, RNA in situ); (embryonic stage 8, RNA in situ)
- CG12948 (uncharacterized protein): (embryonic stage 6, RNA in situ); (embryonic stage 8, RNA in situ); 3 more
- CG13887: (embryonic stage 8, RNA in situ); (embryonic stage 7, RNA in situ)
- CG14712: (embryonic stage 6, RNA in situ); (embryonic stage 4, RNA in situ); 3 more
- CG17658: (embryonic stage 5, RNA in situ); (embryonic stage 7, RNA in situ); 3 more
- CG17734: (embryonic stage 4, RNA in situ); (embryonic stage 7, RNA in situ); 3 more
- CG17752: (embryonic stage 8, RNA in situ); (embryonic stage 7, RNA in situ)
- CG2694: (embryonic stage 4, RNA in situ); (embryonic stage 7, RNA in situ); 3 more
- CG3008: (embryonic stage 7, RNA in situ); (embryonic stage 8, RNA in situ)
- CG30440: (embryonic stage 8, RNA in situ); (embryonic stage 7, RNA in situ)
- CG32243: (embryonic stage 8, RNA in situ); (embryonic stage 7, RNA in situ); 3 more
- CG32473: (embryonic stage 8, RNA in situ); (embryonic stage 6, RNA in situ); 3 more
- CG33116: (embryonic stage 6, RNA in situ); (embryonic stage 8, RNA in situ); 3 more
- CG33217 (uncharacterized protein): (embryonic stage 8, RNA in situ); (embryonic stage 7, RNA in situ)
- CG34310 (uncharacterized protein): (embryonic stage 4, RNA in situ); (embryonic stage 7, RNA in situ); 3 more
- CG3919: (embryonic stage 7, RNA in situ); (embryonic stage 8, RNA in situ)
- CG42232: (embryonic stage 8, RNA in situ); (embryonic stage 5, RNA in situ); 3 more
- CG4294: (embryonic stage 5, RNA in situ); (embryonic stage 4, RNA in situ); 1 more
- CG43367: (embryonic stage 6, RNA in situ); (embryonic stage 8, RNA in situ); 3 more
- CG4404: (embryonic stage 4, RNA in situ); (embryonic stage 5, RNA in situ); 1 more
- CG4476: (embryonic stage 4, RNA in situ); (embryonic stage 6, RNA in situ); 3 more
- CG4502: (embryonic stage 7, RNA in situ); (embryonic stage 8, RNA in situ)
- CG4949: (embryonic stage 5, RNA in situ); (embryonic stage 6, RNA in situ); 3 more
- CG4968: (embryonic stage 8, RNA in situ); (embryonic stage 7, RNA in situ)
- CG5235: (embryonic stage 4, RNA in situ); (embryonic stage 5, RNA in situ); 3 more
- CG5292: (embryonic stage 7, RNA in situ); (embryonic stage 6, RNA in situ); 3 more
- CG7115: (embryonic stage 7, RNA in situ); (embryonic stage 8, RNA in situ); 3 more
- CG8036: (embryonic stage 5, RNA in situ); (embryonic stage 7, RNA in situ); 3 more
- CG8319: (embryonic stage 4, RNA in situ); (embryonic stage 5, RNA in situ); 3 more
- CG8507 (uncharacterized protein): (embryonic stage 7, RNA in situ); (embryonic stage 8, RNA in situ)
- CG8668 (uncharacterized protein): (embryonic stage 5, RNA in situ); (embryonic stage 7, RNA in situ); 3 more
- CG8726: (embryonic stage 4, RNA in situ); (embryonic stage 8, RNA in situ); 3 more
- CG8915: (embryonic stage 7, RNA in situ); (embryonic stage 8, RNA in situ); 3 more
- CG9705: (embryonic stage 7, RNA in situ); (embryonic stage 8, RNA in situ)
- Chd64: (embryonic stage 8, RNA in situ); (embryonic stage 4, RNA in situ); 3 more
- cib: (embryonic stage 8, RNA in situ); (embryonic stage 4, RNA in situ); 3 more
- Cnot4: (embryonic stage 5, RNA in situ) PMID:18956321; (embryonic stage 4, RNA in situ) PMID:18956321
- crm: (embryonic stage, immunohistochemistry) PMID:9310333
- crq: (embryonic stage 5, RNA in situ); (embryonic stage 4, RNA in situ); 3 more
- CtsK1: (embryonic stage 5, RNA in situ); (embryonic stage 8, RNA in situ); 3 more
- Cul1: (embryonic stage 7, RNA in situ); (embryonic stage 4, RNA in situ); 3 more
- cup: (embryonic stage 8, RNA in situ); (embryonic stage 6, RNA in situ); 3 more
- CycA: (embryonic stage 5, RNA in situ) PMID:17923096
- CycB: (embryonic stage, northern) PMID:2564167; (embryonic stage 5, RNA in situ) PMID:2139805
- CycJ (Cyclin J): (embryonic stage 7, RNA in situ); (embryonic stage 4, RNA in situ); 3 more
- Cyp1: (embryonic stage 7, RNA in situ); (embryonic stage 8, RNA in situ); 3 more
- dap: (embryonic stage 6, RNA in situ); (embryonic stage 5, RNA in situ); 2 more
- Desat1: (embryonic stage 8, RNA in situ); (embryonic stage 7, RNA in situ)
- Dg: (embryonic stage 10, immunohistochemistry) PMID:18820475
- dgrn (degringolade): (embryonic stage 8, RNA in situ); (embryonic stage 7, RNA in situ)
- dhd: (embryonic stage 7, RNA in situ); (embryonic stage 6, RNA in situ); 3 more
- dmt: (embryonic stage, RNA in situ) PMID:11102367
- dnk: (embryonic stage 4, RNA in situ); (embryonic stage 5, RNA in situ); 3 more
- Dph5 (Diphthamide methyltransferase): (embryonic stage 8, RNA in situ); (embryonic stage 7, RNA in situ)
- Dronc: (embryonic stage 7, RNA in situ); (embryonic stage 8, RNA in situ)
- Dsp1: (embryonic stage 16, RNA in situ) PMID:18956321; (embryonic stage 14, RNA in situ) PMID:18956321; 3 more
- dsx: (pharate adult stage P8, in situ reporter) PMID:20305646; (pupal stage P6, in situ reporter) PMID:20305646; 1 more
- Duba: (embryonic stage 5, RNA in situ); (embryonic stage 6, RNA in situ); 1 more
- E(spl)mbeta-HLH: (oogenesis stage S3, in situ reporter) PMID:11493544
- ebi: (embryonic stage 4, RNA in situ); (embryonic stage 6, RNA in situ); 3 more
- Echs1: (embryonic stage 5, RNA in situ); (embryonic stage 4, RNA in situ); 3 more
- egr: (embryonic stage 9, RNA in situ) PMID:19382940; (embryonic stage 9, immunohistochemistry) PMID:19382940
- eIF4E1: (embryonic stage 6, RNA in situ); (embryonic stage, RNA in situ) PMID:9065696; 2 more
- eIF5: (embryonic stage 7, RNA in situ); (embryonic stage 5, RNA in situ) PMID:17923096; 1 more
- esg: (embryonic stage 17, in situ reporter) PMID:2558050
- Ets97D: (embryonic stage 10, RNA in situ) PMID:1577186; (embryonic stage 9, RNA in situ) PMID:1577186; 4 more
- Ets98B: (early extended germ band stage, RNA in situ) PMID:1577186; (embryonic stage 10, RNA in situ) PMID:1577186; 4 more
- Evi5: (embryonic stage 5, RNA in situ); (embryonic stage 6, RNA in situ); 1 more
- exu: (embryonic stage 6, RNA in situ); (embryonic stage 4, RNA in situ); 3 more
- flr: (embryonic stage 5, RNA in situ); (embryonic stage 7, RNA in situ); 3 more
- Fmr1: (embryonic stage 5, RNA in situ) PMID:12460546
- frj: (embryonic stage 7, RNA in situ); (embryonic stage 8, RNA in situ)
- ftz: (embryonic stage 5, immunohistochemistry) PMID:2697548
- Fum1: (embryonic stage 4, RNA in situ); (embryonic stage 8, RNA in situ); 3 more
- Gabat: (embryonic stage 8, RNA in situ); (embryonic stage 7, RNA in situ)
- galectin: (embryonic stage 4, RNA in situ); (embryonic stage 6, RNA in situ); 3 more
- Gapdh1: (embryonic stage 5, RNA in situ); (embryonic stage 6, RNA in situ); 3 more
- gcl: (embryonic stage 6, RNA in situ); (embryonic stage 7, RNA in situ); 7 more
- Gcna: (embryonic stage 5, RNA in situ); (embryonic stage 7, RNA in situ); 3 more
- geminin: (embryonic stage 7, RNA in situ); (embryonic stage 8, RNA in situ)
- GIIIspla2: (embryonic stage 7, RNA in situ); (embryonic stage 4, RNA in situ); 3 more
- Girdin: (embryonic stage, immunohistochemistry) PMID:25968313
- Glos: (embryonic stage 5, RNA in situ); (embryonic stage 7, RNA in situ); 3 more
- Gmap (Golgi microtubule-associated protein): (embryonic stage 6, RNA in situ) PMID:16904228; (embryonic stage 5, RNA in situ) PMID:16904228
- grp (grapes): (embryonic stage 5, RNA in situ) PMID:17923096
- Gs1: (embryonic stage 7, RNA in situ); (embryonic stage 8, RNA in situ)
- Gtpx: (embryonic stage 8, RNA in situ); (embryonic stage 5, RNA in situ) PMID:12715897; 3 more
- gwl: (embryonic stage 8, RNA in situ); (embryonic stage 4, RNA in situ); 4 more
- H: (embryonic stage 4, RNA in situ) PMID:18956321; (embryonic stage 8, RNA in situ) PMID:18956321; 3 more
- hang: (embryonic stage 5, RNA in situ); (embryonic stage 6, RNA in situ); 1 more
- Hcf: (embryonic stage 5, RNA in situ) PMID:18956321; (embryonic stage 8, RNA in situ) PMID:18956321; 3 more
- hid: (late extended germ band stage, RNA in situ) PMID:17449640; (embryonic stage 17, RNA in situ) PMID:17449640; 9 more
- HnRNP-K: (embryonic cycle 13, immunohistochemistry) PMID:10523673
- Hsp26: (embryonic stage 6, RNA in situ); (embryonic stage 5, RNA in situ); 3 more
- Hsp27: (embryonic stage 6, RNA in situ); (embryonic stage 8, RNA in situ); 3 more
- Hsp60A: (embryonic stage 4, RNA in situ); (embryonic stage 7, RNA in situ); 3 more
- Hsp83: (embryonic stage 5, RNA in situ); (embryonic stage 7, RNA in situ); 3 more
- Idgf4 (Imaginal disc growth factor 4): (embryonic stage 7, RNA in situ); (embryonic stage 8, RNA in situ)
- Idh: (embryonic stage 7, RNA in situ); (embryonic stage 4, RNA in situ); 3 more
- ifc: (embryonic stage 6, RNA in situ); (embryonic stage 7, RNA in situ); 3 more
- IKKbeta (I-kappaB kinase beta): (embryonic stage 8, RNA in situ); (embryonic stage 5, RNA in situ); 3 more
- Imp: (embryonic stage 5, immunohistochemistry) PMID:19111951; (embryonic stage 11, RNA in situ) PMID:10940634; 18 more
- Indy: (embryonic stage 7, RNA in situ); (embryonic stage 8, RNA in situ)
- iPLA2-VIA: (embryonic stage 8, RNA in situ); (embryonic stage 6, RNA in situ); 3 more
- Kots: (embryonic stage 5, RNA in situ); (embryonic stage 6, RNA in situ); 3 more
- l(2)SH0834: (embryonic stage 5, RNA in situ); (embryonic stage 7, RNA in situ); 3 more
- lgs: (embryonic stage 7, RNA in situ); (embryonic stage 5, RNA in situ); 3 more
- Lime (Linking immunity and metabolism): (embryonic stage 7, RNA in situ); (embryonic stage 8, RNA in situ)
- Lis-1 (Lissencephaly-1): (embryonic stage 6, RNA in situ); (embryonic stage 7, RNA in situ); 3 more
- lok: (early extended germ band stage, northern) PMID:9507063; (extended germ band stage, northern) PMID:9507063; 24 more
- lost: (embryonic stage 5, in situ reporter) PMID:21752933
- lqfR: (embryonic stage 6, RNA in situ); (embryonic stage 5, RNA in situ); 1 more
- Lsd-2: (embryonic stage 6, RNA in situ); (embryonic stage 5, RNA in situ); 3 more
- lwr: (embryonic stage 15, RNA in situ) PMID:18755298; (embryonic stage 16, RNA in situ) PMID:18755298; 2 more
- LysRS: (embryonic stage 8, RNA in situ); (embryonic stage 7, RNA in situ)
- Mad: (embryonic stage 5, immunohistochemistry) PMID:24551179; (embryonic stage 12, immunohistochemistry) PMID:24551179; 1 more
- mael: (embryonic stage 7, RNA in situ); (embryonic stage 8, RNA in situ)
- mav: (embryonic stage 4, RNA in situ) PMID:10906462
- mbc: (embryonic stage 5, immunohistochemistry) PMID:9245788; (embryonic stage 4, northern) PMID:9245788
- Mcad: (embryonic stage 7, RNA in situ); (embryonic stage 8, RNA in situ)
- Mdh2: (embryonic stage 5, RNA in situ); (embryonic stage 4, RNA in situ); 3 more
- MED26: (embryonic stage 10, RNA in situ) PMID:18956321; (embryonic stage 8, RNA in situ); 5 more
- mei-P26: (embryonic stage 14, RNA in situ) PMID:18956321; (embryonic stage 4, RNA in situ); 11 more
- Men: (embryonic stage 4, RNA in situ); (embryonic stage 6, RNA in situ); 1 more
- MEP-1: (embryonic stage 4, immunohistochemistry) PMID:19165147
- MESR4: (embryonic stage 8, RNA in situ); (embryonic stage 7, RNA in situ)
- mge: (embryonic stage 8, RNA in situ); (embryonic stage 5, RNA in situ); 3 more
- Miro (Mitochondrial Rho): (embryonic stage 8, RNA in situ); (embryonic stage 6, RNA in situ); 3 more
- mld: (embryonic stage 4, RNA in situ); (embryonic stage 7, RNA in situ); 3 more
- Mnt: (embryonic stage 7, RNA in situ); (embryonic stage 8, RNA in situ)
- Moe: (embryonic stage 8, RNA in situ); (embryonic stage 6, RNA in situ); 3 more
- Mov10: (embryonic stage 8, RNA in situ); (embryonic stage 6, RNA in situ); 3 more
- msk: (embryonic stage 8, RNA in situ); (embryonic stage 5, RNA in situ); 3 more
- MTA1-like: (embryonic stage 6, RNA in situ); (embryonic stage 4, RNA in situ); 1 more
- Mtpbeta: (embryonic stage 4, RNA in situ); (embryonic stage 5, RNA in situ); 3 more
- myo: (embryonic stage 6, northern) PMID:10446278
- Naa20A: (embryonic stage 7, RNA in situ); (embryonic stage 8, RNA in situ)
- Naa80: (embryonic stage 7, RNA in situ); (embryonic stage 5, RNA in situ); 3 more
- nanos: (embryonic stage 8, RNA in situ) PMID:7515724; (embryonic stage 5, northern) PMID:1908748; 21 more
- nes: (embryonic stage 5, RNA in situ) PMID:19864461; (embryonic stage 4, RNA in situ) PMID:19864461
- Neurl4: (embryonic stage 4, immunohistochemistry) PMID:26116656
- Nin: (embryonic stage 7, RNA in situ); (embryonic stage 4, RNA in situ) PMID:27422905; 4 more
- Nipped-A: (embryonic stage 4, RNA in situ) PMID:18956321; (embryonic stage 5, RNA in situ) PMID:18956321
- Nost: (embryonic stage 7, RNA in situ); (embryonic stage 8, RNA in situ); 3 more
- Not3: (embryonic stage 5, RNA in situ) PMID:18956321; (embryonic stage 4, RNA in situ) PMID:18956321
- nudE: (embryonic stage 5, RNA in situ); (embryonic stage 6, RNA in situ); 3 more
- Nup154: (embryonic stage 7, northern) PMID:10511559; (embryonic stage 6, northern) PMID:10511559; 4 more
- Nup35: (embryonic stage 5, RNA in situ); (embryonic stage 7, RNA in situ); 3 more
- Oatp74D: (embryonic stage 7, RNA in situ); (embryonic stage 8, RNA in situ)
- olf186-M: (embryonic stage 5, RNA in situ); (embryonic stage 4, RNA in situ); 1 more
- orb: (embryonic stage 4, RNA in situ) PMID:1638994; (embryonic stage 6, RNA in situ) PMID:1638994; 5 more
- Orp8: (embryonic stage 6, RNA in situ); (embryonic stage 8, RNA in situ); 3 more
- osk: (embryonic stage 6, RNA in situ); (embryonic stage 5, RNA in situ); 4 more
- ovo (ovo): (embryonic stage 7, RNA in situ) PMID:7748792; (embryonic stage 11, in situ reporter) PMID:7748792; 25 more
- p53: (embryonic stage 1, RNA in situ) PMID:19382940; (embryonic cycle 5, RNA in situ) PMID:19382940; 16 more
- pAbp: (embryonic stage 5, RNA in situ) PMID:17923096
- pbl: (embryonic stage 11, RNA in situ) PMID:10640710; (embryonic stage 8, immunohistochemistry) PMID:10640710; 20 more
- Pcl: (embryonic stage 5, RNA in situ) PMID:18956321; (embryonic stage 4, RNA in situ) PMID:18956321
- Pen: (embryonic cycle 13, northern) PMID:7790349; (embryonic cycle 11, northern) PMID:7790349; 2 more
- pgc: (embryonic stage 6, RNA in situ); (embryonic stage 4, RNA in situ); 6 more
- Pglym78: (embryonic stage 4, RNA in situ); (embryonic stage 5, RNA in situ); 3 more
- Pi3K21B: (embryonic stage 10, RNA in situ) PMID:24928809; (embryonic stage 7, northern) PMID:9370280; 17 more
- Pino: (embryonic stage 8, RNA in situ); (embryonic stage 7, RNA in situ)
- piwi (P-element induced wimpy testis): (embryonic stage 7, RNA in situ); (embryonic stage 4, RNA in situ); 3 more
- PpD3 (Protein phosphatase D3): (embryonic stage 6, RNA in situ); (embryonic stage 7, RNA in situ); 3 more
- prg: (embryonic stage 5, RNA in situ); (embryonic stage 6, RNA in situ); 3 more
- Prosalpha3: (embryonic stage 8, RNA in situ); (embryonic stage 5, RNA in situ); 3 more
- Prosalpha4: (embryonic stage 7, RNA in situ); (embryonic stage 8, RNA in situ)
- Prosalpha5: (embryonic stage 6, RNA in situ); (embryonic stage 5, RNA in situ); 3 more
- Prosbeta1: (embryonic stage 5, RNA in situ); (embryonic stage 6, RNA in situ); 3 more
- Prosbeta3: (embryonic stage 7, RNA in situ); (embryonic stage 8, RNA in situ)
- Prx2: (embryonic stage 4, immunohistochemistry) PMID:21316590; (embryonic stage 5, immunohistochemistry) PMID:21316590; 6 more
- Psc: (embryonic stage, immunohistochemistry) PMID:7687213
- pst: (embryonic stage 6, RNA in situ); (embryonic stage 4, RNA in situ); 1 more
- pum: (embryonic stage, RNA in situ) PMID:1576962; (embryonic stage 5, RNA in situ) PMID:17923096
- put (punt): (embryonic stage 7, RNA in situ); (embryonic stage 5, northern) PMID:8415726; 5 more
- Pxt (Peroxinectin-like): (embryonic stage 7, RNA in situ); (embryonic stage 4, RNA in situ); 3 more
- PyK: (embryonic stage 8, RNA in situ); (embryonic stage 7, RNA in situ); 3 more
- pyr: (wandering third instar larval stage, in situ reporter) PMID:25958090
- qua: (embryonic stage 4, RNA in situ); (embryonic stage 6, RNA in situ); 3 more
- Rab11: (embryonic stage 5, immunohistochemistry) PMID:19039786
- RapGAP1 (Rap GTPase activating protein 1): (embryonic stage 5, RNA in situ); (embryonic stage 6, RNA in situ); 4 more
- Rbf: (embryonic stage 4, RNA in situ); (embryonic stage 6, RNA in situ); 1 more
- Rbp1: (embryonic stage 5, RNA in situ) PMID:17923096
- rdx: (embryonic stage 5, RNA in situ); (embryonic stage 4, RNA in situ); 1 more
- ref(2)P: (embryonic stage 10, RNA in situ) PMID:18956321; (embryonic stage 5, RNA in situ) PMID:18956321; 5 more
- Rel: (embryonic stage 4, RNA in situ); (embryonic stage 6, RNA in situ); 1 more
- Reph: (embryonic stage 8, RNA in situ); (embryonic stage 6, RNA in situ); 3 more
- RhoGAP1A: (embryonic stage 4, RNA in situ); (embryonic stage 5, RNA in situ); 3 more
- rl: (embryonic stage 5, RNA in situ); (embryonic stage 8, RNA in situ); 3 more
- Rnp4F: (embryonic stage 4, RNA in situ) PMID:8983176
- Rox8: (embryonic stage 8, RNA in situ); (embryonic stage 7, RNA in situ)
- Rpn8: (embryonic stage 4, RNA in situ); (embryonic stage 5, RNA in situ); 3 more
- Rpt6: (embryonic stage 7, RNA in situ) PMID:9738875; (embryonic stage 5, RNA in situ) PMID:9738875; 2 more
- ry: (embryonic stage 5, RNA in situ) PMID:2612903; (embryonic stage 4, RNA in situ) PMID:2612903
- Sac1: (embryonic stage 3, immunohistochemistry) PMID:22042447
- sced: (embryonic stage 6, RNA in situ); (embryonic stage 8, RNA in situ); 3 more
- scrib: (embryonic stage 16, western) PMID:11578873; (embryonic stage 15, western) PMID:11578873
- scu (scully): (embryonic stage 7, RNA in situ); (embryonic stage 8, RNA in situ)
- sd: (embryonic stage 14, RNA in situ) PMID:18956321; (embryonic stage 15, RNA in situ) PMID:18956321; 1 more
- shu: (embryonic stage 7, RNA in situ); (embryonic stage 8, RNA in situ); 4 more
- skl: (embryonic stage 9, RNA in situ) PMID:17449640; (embryonic stage 10, RNA in situ) PMID:17449640; 1 more
- sktl: (embryonic stage 11, RNA in situ) PMID:9832529
- smg: (embryonic stage 10, immunohistochemistry) PMID:22348290; (embryonic stage 8, immunohistochemistry) PMID:22348290; 9 more
- Smox: (embryonic stage 7, RNA in situ); (embryonic stage 6, RNA in situ); 3 more
- snama (something that sticks like glue): (embryonic stage 5, immunohistochemistry) PMID:25955646
- Snx1: (embryonic stage 8, RNA in situ); (embryonic stage 7, RNA in situ)
- Sod1: (embryonic stage 8, RNA in situ); (embryonic stage 7, RNA in situ)
- spir: (embryonic stage 8, RNA in situ); (embryonic stage 5, RNA in situ) PMID:17923096; 4 more
- Srrm1: (embryonic stage 4, immunohistochemistry) PMID:24907259
- Sry-alpha: (embryonic stage 8, RNA in situ); (embryonic stage 7, RNA in situ)
- Ssk (Snakeskin): (embryonic stage 8, RNA in situ); (embryonic stage 7, RNA in situ)
- stai: (embryonic stage 11, RNA in situ) PMID:11854423; (embryonic stage 10, RNA in situ) PMID:11854423; 33 more
- Stat92E: (embryonic stage 6, RNA in situ) PMID:8608596
- stau: (embryonic stage 4, immunohistochemistry) PMID:1712672
- stc: (embryonic stage 6, RNA in situ); (embryonic stage 8, RNA in situ); 3 more
- Su(var)3-9: (embryonic stage 5, RNA in situ) PMID:17923096
- Sumo: (embryonic stage 14, RNA in situ) PMID:18755298; (embryonic stage 5, immunohistochemistry) PMID:10629064; 7 more
- Sxl: (embryonic stage 9, RNA in situ) PMID:21737698; (embryonic stage 10, RNA in situ) PMID:21737698
- Syn2: (embryonic stage, RNA in situ) PMID:15161095
- Taf3: (embryonic stage 8, RNA in situ) PMID:18956321; (embryonic stage 9, RNA in situ) PMID:18956321; 3 more
- Tao: (embryonic stage 6, RNA in situ) PMID:17449640; (embryonic stage 6, RNA in situ); 25 more
- Tbcb: (embryonic stage 8, RNA in situ); (embryonic stage 7, RNA in situ)
- Tif-IA: (embryonic stage 8, RNA in situ); (embryonic stage 4, RNA in situ); 3 more
- tll: (embryonic stage 5, RNA in situ); (embryonic stage 4, RNA in situ); 3 more
- Tm1: (embryonic stage 5, RNA in situ) PMID:17923096
- Tom70: (embryonic stage 7, RNA in situ); (embryonic stage 8, RNA in situ)
- tor: (embryonic stage 8, RNA in situ); (embryonic stage 7, RNA in situ)
- Tre1: (embryonic stage 4, RNA in situ); (embryonic stage 9, RNA in situ) PMID:14691551; 7 more
- Trf2: (embryonic stage 14, RNA in situ) PMID:18956321; (embryonic stage 4, RNA in situ) PMID:18956321; 3 more
- Tsp: (embryonic stage 7, RNA in situ); (embryonic stage 8, RNA in situ)
- ttk (tramtrack): (late extended germ band stage, RNA in situ) PMID:2104801; (embryonic stage 8, RNA in situ) PMID:2104801; 14 more
- tub: (embryonic stage 8, RNA in situ); (embryonic stage 5, RNA in situ); 3 more
- twin: (embryonic stage 5, RNA in situ); (embryonic stage 7, RNA in situ); 3 more
- tzn: (embryonic stage 7, RNA in situ); (embryonic stage 8, RNA in situ)
- Uba2: (embryonic stage 15, RNA in situ) PMID:18755298; (embryonic stage 17, RNA in situ) PMID:18755298; 2 more
- Uev1A: (embryonic stage 7, RNA in situ); (embryonic stage 8, RNA in situ)
- UGP: (embryonic stage 8, RNA in situ); (embryonic stage 5, RNA in situ); 3 more
- Ulp1 (Ulp1): (embryonic stage 14, RNA in situ) PMID:18755298; (embryonic stage 17, RNA in situ) PMID:18755298; 2 more
- vas: (embryonic stage 13, immunohistochemistry) PMID:10545238; (embryonic stage 13, immunohistochemistry) PMID:3052853; 39 more
- Vdup1: (embryonic stage 4, immunohistochemistry) PMID:18262515
- Vha68-2: (embryonic stage 8, RNA in situ); (embryonic stage 7, RNA in situ)
- Wee1: (embryonic stage 8, RNA in situ); (embryonic stage 4, RNA in situ); 4 more
- wisp: (embryonic stage 6, RNA in situ); (embryonic stage 4, RNA in situ); 3 more
- yem: (embryonic stage 7, RNA in situ); (embryonic stage 8, RNA in situ); 3 more
- yip2: (embryonic stage 6, RNA in situ); (embryonic stage 7, RNA in situ); 3 more
- zen: (embryonic stage 4, RNA in situ) PMID:2612903; (embryonic stage 9, RNA in situ) PMID:2612903; 13 more
- zfh1: (embryonic stage 5, RNA in situ) PMID:18956321; (embryonic stage 4, RNA in situ) PMID:18956321; 5 more
- ZnT49B: (embryonic stage 8, RNA in situ); (embryonic stage 7, RNA in situ)
- zpg: (embryonic stage 5, RNA in situ); (embryonic stage 4, RNA in situ); 4 more
- Zyx: (embryonic stage 14, RNA in situ) PMID:18956321; (embryonic stage 16, RNA in situ) PMID:18956321; 1 more

Structure: primordial germ cell
Cell that begins as a pole cell, becomes incorporated into the gonad and can develop into a germline stem cell (Campos-Ortega and Hartenstein, 1997; Dansereau and Lasko, 2008; Slaidina et al., 2020).
Identifier: FBbt:00000092
Synonyms: PGC
Parent terms: is a germline cell
